Set: Norovirus Hu/GII.12/CGMH42/2010/TW ORF1
Species: Homo sapiens
Database: Enrichr library Virus-Host PPI P-HIPSTer 2020
Set type: human proteins that interact, or are predicted to interact, with a virus or viral protein
Resource: http://phipster.org/

Genes (53):
- TRIB3 (tribbles pseudokinase 3)
- SRC (SRC proto-oncogene, non-receptor tyrosine kinase)
- GRB2 (growth factor receptor bound protein 2)
- VCAM1 (vascular cell adhesion molecule 1)
- CSNK2A1 (casein kinase 2 alpha 1)
- LILRB1 (leukocyte immunoglobulin like receptor B1)
- ABL1 (ABL proto-oncogene 1, non-receptor tyrosine kinase)
- EGFR (epidermal growth factor receptor)
- YWHAB (tyrosine 3-monooxygenase/tryptophan 5-monooxygenase activation protein beta)
- YWHAQ (tyrosine 3-monooxygenase/tryptophan 5-monooxygenase activation protein theta)
- VARS1 (valyl-tRNA synthetase 1)
- BRCA1 (BRCA1 DNA repair associated)
- CUL3 (cullin 3)
- SFN (stratifin)
- TP53 (tumor protein p53)
- EVL (Enah/Vasp-like)
- SQSTM1 (sequestosome 1)
- CUL1 (cullin 1)
- VCP (valosin containing protein)
- ESR1 (estrogen receptor 1)
- TAP2 (transporter 2, ATP binding cassette subfamily B member)
- EP300 (EP300 lysine acetyltransferase)
- NPM1 (nucleophosmin 1)
- ATM (ATM serine/threonine kinase)
- HSP90AA1 (heat shock protein 90 alpha family class A member 1)
- EZR (ezrin)
- TK1 (thymidine kinase 1)
- CTNNB1 (catenin beta 1)
- DIAPH1 (diaphanous related formin 1)
- CDK2 (cyclin dependent kinase 2)
- TRIM28 (tripartite motif containing 28)
- FN1 (fibronectin 1)
- TRAF2 (TNF receptor associated factor 2)
- STAT1 (signal transducer and activator of transcription 1)
- FASLG (Fas ligand)
- SUMO2 (small ubiquitin like modifier 2)
- CALR (calreticulin)
- YWHAG (tyrosine 3-monooxygenase/tryptophan 5-monooxygenase activation protein gamma)
- TARS1 (threonyl-tRNA synthetase 1)
- CBX5 (chromobox 5)
- PAICS (phosphoribosylaminoimidazole carboxylase and phosphoribosylaminoimidazolesuccinocarboxamide synthase)
- APP (amyloid beta precursor protein)
- HSP90AB1 (heat shock protein 90 alpha family class B member 1)
- CD8A (CD8 subunit alpha)
- TERF1 (telomeric repeat binding factor 1)
- YWHAZ (tyrosine 3-monooxygenase/tryptophan 5-monooxygenase activation protein zeta)
- MSN (moesin)
- STAT3 (signal transducer and activator of transcription 3)
- TERF2 (telomeric repeat binding factor 2)
- YWHAE (tyrosine 3-monooxygenase/tryptophan 5-monooxygenase activation protein epsilon)
- SRPK2 (SRSF protein kinase 2)
- YWHAH (tyrosine 3-monooxygenase/tryptophan 5-monooxygenase activation protein eta)
- BAG3 (BAG cochaperone 3)
